Organism: Mus musculus
Source: Gene Ontology annotations
Aspect: molecular function
Evidence codes: IEA electronic annotation; ISO sequence orthology; TAS traceable author statement

Genes annotated directly (3):
- Lsr: enables, TAS PMID:15265030
- Atp5f1b (ATP synthase F1 subunit beta): enables, ISO
- Apobr (apolipoprotein B receptor): enables, IEA; ISO

Further genes annotated to more specific terms (13):
Stab1, Vldlr, Ldlr, Ildr1, Lrp10, Olr1, Cxcl16, Lrp8, Cd36, Lrp6, Lrp1b, Scarb1, Stab2

GO term: lipoprotein particle receptor activity
Combining with a lipoprotein particle and delivering the lipoprotein particle into the cell via endocytosis. A lipoprotein particle, also known as a lipoprotein, is a clathrate complex consisting of a lipid enwrapped in a protein host without covalent binding in such a way that the complex has a hydrophilic outer surface consisting of all the protein and the polar ends of any phospholipids.
Identifier: GO:0030228
Synonyms: lipoprotein receptor activity
Parent terms: is a cargo receptor activity
Child terms with annotated genes: low-density lipoprotein particle receptor activity (10); very-low-density lipoprotein particle receptor activity (4); high-density lipoprotein particle receptor activity (2); oxidised low-density lipoprotein particle receptor activity (1)
